GO term: phosphate transmembrane transporter activity
Species: Rattus norvegicus
Database: Gene Ontology annotations
Description: Enables the transfer of phosphate ions from one side of a membrane to the other, up its concentration gradient. The transporter binds the solute and undergoes a series of conformational changes. Transport works equally well in either direction and is driven by a chemiosmotic source of energy. Secondary active transporters include symporters and antiporters.
Identifier: GO:0005315
Synonyms: inorganic phosphate transmembrane transporter activity
Parent terms: is a secondary active transmembrane transporter activity
Child terms with annotated genes: sodium:phosphate symporter activity (12); organophosphate:phosphate antiporter activity (7); phosphate:proton symporter activity (1); phosphate ion uniporter activity (3)
Aspect: molecular function
Evidence codes: IBA biological aspect of ancestor; IDA direct assay; IEA electronic annotation; ISO sequence orthology; TAS traceable author statement

Genes annotated directly (7):
- Ankh (ANKH inorganic pyrophosphate transport regulator): enables, TAS PMID:12861042; IEA; IBA; ISO
- Slc17a1 (solute carrier family 17 member 1): enables, IEA
- Slc20a1 (solute carrier family 20 member 1): enables, IEA
- Slc20a2 (solute carrier family 20 member 2): enables, IEA
- Slc25a10 (solute carrier family 25 member 10): enables, IDA PMID:9733776
- Slc25a3 (solute carrier family 25 member 3): enables, IEA; IBA
- Xpr1 (xenotropic and polytropic retrovirus receptor 1): enables, IEA; ISO

Further genes annotated to more specific terms (17):
Slc17a2, Slc17a3, Slc17a4, Slc17a6, Slc17a7, Slc17a8, Slc25a23, Slc25a24, Slc25a25, Slc25a41, Slc34a1, Slc34a2, Slc34a3, Slc37a1, Slc37a2, Slc37a4, Ucp2
